Organism: Mus musculus
Source: Gene Ontology annotations
Aspect: cellular component
Evidence codes: IBA biological aspect of ancestor; IDA direct assay; IEA electronic annotation; IMP mutant phenotype; ISO sequence orthology; ISS sequence or structural similarity; TAS traceable author statement

Genes annotated directly (10):
- Catsperb: part of, TAS (part of testis) PMID:18689890
- Grin1 (glutamate receptor, ionotropic, NMDA1 (zeta 1)): part of, ISO
- Grin3a (glutamate receptor ionotropic, NMDA3A): part of, ISO
- Kcnj13: part of, IEA; ISO
- Kcnq1: part of, ISS; IEA; ISO
- Lrrc8a (leucine rich repeat containing 8A VRAC subunit A): part of, IDA PMID:29769723; ISS; IBA; IEA; 1 more
- Lrrc8b (leucine rich repeat containing 8 family, member B): part of, ISS; IBA; IEA; ISO
- Lrrc8c (leucine rich repeat containing 8 family, member C): part of, IMP PMID:29769723; IBA; ISO; IEA
- Lrrc8d (leucine rich repeat containing 8D): part of, ISS; IBA; ISO; IEA
- Lrrc8e (leucine rich repeat containing 8 family, member E): part of, ISS; IBA; IEA; ISO

Further genes annotated to more specific terms (279):
Abcb8, Abcc8, Abcc9, Abhd12, Abhd6, Akap6, Akap9, Amigo1, Ano6, Atg5lrt, Atp5f1a, Atp5f1b, Atp5f1c, Atp5f1d, Atp5f1e, Atp5mc1, Atp5mc2, Atp5mc3, Atp5me, Atp5mf, Atp5mg, Atp5mj, Atp5mk, Atp5pb, Atp5pd,
Atp5pf, Atp5po, Best1, Best2, Cachd1, Cacna1a, Cacna1b, Cacna1c, Cacna1d, Cacna1e, Cacna1f, Cacna1g, Cacna1h, Cacna1i, Cacna1s, Cacna2d1, Cacna2d2, Cacna2d3, Cacna2d4, Cacnb1, Cacnb2, Cacnb3, Cacnb4, Cacng1, Cacng2,
Cacng3, Cacng4, Cacng5, Cacng6, Cacng7, Cacng8, Calm1, Calm2, Calm3, Capstert, Catsper1, Catsper2, Catsper3, Catsper4, Catsperd, Catspere1, Catspere2, Catsperg1, Catsperg2, Catsperh, Catsperq, Catsperz, Ccdc51, Chrna1, Chrna10,
Chrna2, Chrna3, Chrna4, Chrna5, Chrna6, Chrna7, Chrna9, Chrnb1, Chrnb2, Chrnb3, Chrnb4, Chrnd, Chrne, Chrng, Clcn7, Cnga1, Cnga2, Cnga3, Cnga4, Cngb1, Cngb3, Cnih2, Cnih3, Cntnap2, Cpt1c,
Cttn, Dlg2, Dlg3, Dlg4, Dpp10, Dpp6, Efcab9, Eps8, Fkbp1a, Fkbp1b, Gabra4, Gabrb3, Gabrg2, Glra1, Glra3, Glrb, Gria1, Gria2, Gria3, Gria4, Grid1, Grid2, Grik1, Grik2, Grik3,
Grik4, Grik5, Grin2a, Grin2b, Grin2c, Grin2d, Grin3b, Hcn1, Hcn2, Hcn3, Hcn4, Hspa2, Htr3a, Htr3b, Kcna1, Kcna10, Kcna2, Kcna3, Kcna4, Kcna5, Kcna6, Kcna7, Kcnab1, Kcnab2, Kcnab3,
Kcnb1, Kcnb2, Kcnc1, Kcnc2, Kcnc3, Kcnc4, Kcnd1, Kcnd2, Kcnd3, Kcne1, Kcne2, Kcne3, Kcne4, Kcne5, Kcnf1, Kcng1, Kcng2, Kcng3, Kcng4, Kcnh1, Kcnh2, Kcnh5, Kcnip1, Kcnip2, Kcnip3,
Kcnip4, Kcnj11, Kcnj2, Kcnj3, Kcnj5, Kcnj6, Kcnj8, Kcnj9, Kcnk1, Kcnk2, Kcnk4, Kcnma1, Kcnmb1, Kcnmb2, Kcnmb3, Kcnmb4, Kcnq2, Kcnq3, Kcnq4, Kcnq5, Kcns1, Kcns2, Kcns3, Kcnv1, Kcnv2,
Lrrc26, Lrrc38, Lrrc52, Lrrc55, Lrrtm4, Mcu, Mcub, Micu1, Micu2, Micu3, mt-Atp6, mt-Atp8, Nalcn, Nalf1, Nrn1, Olfm1, Olfm2, Olfm3, Ostm1, Pde4b, Pde4d, Pex5l, Pkd1, Pkd1l1, Pkd1l3,
Pkd2, Pkd2l1, Porcn, Ptk2b, Ptpa, Ryr1, Ryr2, Ryr3, Sacm1l, Scn10a, Scn11a, Scn1a, Scn1b, Scn2a, Scn2b, Scn3a, Scn3b, Scn4a, Scn4b, Scn5a, Scn7a, Scn8a, Scn9a, Scnn1a, Scnn1b,
Scnn1g, Sestd1, Shisa6, Shisa8, Shisa9, Slc5a3, Slco6c1, Smdt1, Snap25, Stac3, Stx1a, Stxbp5, Sumo1, Trdn, Trpc1, Trpc2, Trpc3, Trpc4, Trpc5, Trpc6, Trpc7, Trpm4, Trpv5, Trpv6, Unc79,
Unc80, Vamp2, Vwc2, Vwc2l

GO term: monoatomic ion channel complex
A protein complex that spans a membrane and forms a water-filled channel across the phospholipid bilayer allowing selective monoatomic ion transport down its electrochemical gradient.
Identifier: GO:0034702
Parent terms: is a transmembrane transporter complex
Child terms with annotated genes: acetylcholine-gated channel complex (17); ionotropic glutamate receptor complex (45); cation channel complex (230); chloride channel complex (11)
